microRNA set: Glucose
Species: Homo sapiens
Database: miEAA, SM2miR mature

microRNAs (130):
hsa-miR-1-3p, hsa-miR-105-5p, hsa-miR-122-5p, hsa-miR-127-5p, hsa-miR-129-2-3p, hsa-miR-129-5p, hsa-miR-133a-3p, hsa-miR-133b, hsa-miR-135a-5p, hsa-miR-135b-5p, hsa-miR-138-5p, hsa-miR-139-3p, hsa-miR-141-3p, hsa-miR-142-5p, hsa-miR-147a, hsa-miR-148a-3p, hsa-miR-150-5p, hsa-miR-155-5p, hsa-miR-16-5p, hsa-miR-182-5p, hsa-miR-187-3p, hsa-miR-188-3p, hsa-miR-190a-5p, hsa-miR-194-5p, hsa-miR-195-5p,
hsa-miR-199a-5p, hsa-miR-199b-5p, hsa-miR-200b-3p, hsa-miR-200c-3p, hsa-miR-203a-3p, hsa-miR-205-5p, hsa-miR-208a-3p, hsa-miR-219a-1-3p, hsa-miR-23b-3p, hsa-miR-296-3p, hsa-miR-296-5p, hsa-miR-298, hsa-miR-299-5p, hsa-miR-29a-3p, hsa-miR-29b-3p, hsa-miR-29c-3p, hsa-miR-302a-3p, hsa-miR-302b-3p, hsa-miR-302c-3p, hsa-miR-329-3p, hsa-miR-330-5p, hsa-miR-342-5p, hsa-miR-346, hsa-miR-34c-5p, hsa-miR-362-3p,
hsa-miR-367-3p, hsa-miR-369-3p, hsa-miR-372-3p, hsa-miR-374b-5p, hsa-miR-375-3p, hsa-miR-377-3p, hsa-miR-381-3p, hsa-miR-383-5p, hsa-miR-409-5p, hsa-miR-429, hsa-miR-433-5p, hsa-miR-449a, hsa-miR-449b-5p, hsa-miR-450b-5p, hsa-miR-454-5p, hsa-miR-485-5p, hsa-miR-486-3p, hsa-miR-487b-3p, hsa-miR-488-3p, hsa-miR-489-5p, hsa-miR-492, hsa-miR-499a-5p, hsa-miR-501-5p, hsa-miR-502-3p, hsa-miR-502-5p,
hsa-miR-505-3p, hsa-miR-506-3p, hsa-miR-507, hsa-miR-508-3p, hsa-miR-509-5p, hsa-miR-512-3p, hsa-miR-512-5p, hsa-miR-515-3p, hsa-miR-516b-5p, hsa-miR-518a-3p, hsa-miR-518d-5p, hsa-miR-518f-3p, hsa-miR-519d-3p, hsa-miR-520a-3p, hsa-miR-520b-3p, hsa-miR-520e-3p, hsa-miR-520f-3p, hsa-miR-521, hsa-miR-523-3p, hsa-miR-525-5p, hsa-miR-526b-5p, hsa-miR-532-5p, hsa-miR-542-5p, hsa-miR-544a, hsa-miR-545-3p,
hsa-miR-548b-5p, hsa-miR-548d-5p, hsa-miR-561-3p, hsa-miR-570-3p, hsa-miR-576-3p, hsa-miR-576-5p, hsa-miR-579-3p, hsa-miR-582-3p, hsa-miR-589-3p, hsa-miR-596, hsa-miR-597-5p, hsa-miR-615-3p, hsa-miR-616-5p, hsa-miR-627-5p, hsa-miR-629-5p, hsa-miR-651-5p, hsa-miR-654-3p, hsa-miR-654-5p, hsa-miR-708-5p, hsa-miR-760, hsa-miR-874-3p, hsa-miR-875-3p, hsa-miR-885-3p, hsa-miR-885-5p, hsa-miR-887-5p,
hsa-miR-888-5p, hsa-miR-889-5p, hsa-miR-891a-5p, hsa-miR-9-5p, hsa-miR-96-5p
